# GO0014050 negative regulation of glutamate secretion

Organism: Mus musculus
Source: miEAA, miRWalk GO mature

microRNAs (3):
- mmu-miR-122-5p
- mmu-miR-223-3p
- mmu-miR-425-5p
